Organism: Homo sapiens
Source: Rat Genome Database disease ontology annotations
Evidence codes: IAGP association of genotype and phenotype

Genes annotated directly (1):
- NLRP2 (NLR family pyrin domain containing 2): IAGP from ClinVar; IAGP from OMIM; IAGP from ClinVar PMID:25741868; 2 more

Disease: oocyte/zygote/embryo maturation arrest 18
An oocyte/zygote/embryo maturation arrest that is characterized by female infertility due to early embryonic arrest. Most oocytes can be fertilized and begin cleavage, but very few viable embryos are obtained and most fail to establish pregnancy and that has material basis in homozygous or compound heterozygous mutation in the NLRP2 gene on chromosome 19q13.42.
Identifier: DOID:0061320
Synonyms: NLRP2-related condition; OZEMA18
Parent terms: is a autosomal recessive disease; is a oocyte/zygote/embryo maturation arrest; is a Female Infertility
